Set: Indinavir
Species: Homo sapiens
Database: Harmonizome dataset DrugBank Drug Targets
Link: http://www.drugbank.ca/drugs/DB00224
Set type: drug
Association: protein-drug associations by manual literature curation
Measurement: association by literature curation

Genes (12):
- ABCB1 (ATP binding cassette subfamily B member 1)
- ABCC1 (ATP binding cassette subfamily C member 1 (ABCC1 blood group))
- ABCC2 (ATP binding cassette subfamily C member 2)
- CYP2C19 (cytochrome P450 family 2 subfamily C member 19)
- CYP2C9 (cytochrome P450 family 2 subfamily C member 9)
- CYP2D6 (cytochrome P450 family 2 subfamily D member 6 (gene/pseudogene))
- CYP3A4 (cytochrome P450 family 3 subfamily A member 4)
- CYP3A5 (cytochrome P450 family 3 subfamily A member 5)
- CYP3A7 (cytochrome P450 family 3 subfamily A member 7)
- SLC22A1 (solute carrier family 22 member 1)
- SLCO1A2 (solute carrier organic anion transporter family member 1A2)
- SLCO1B1 (solute carrier organic anion transporter family member 1B1)
